Stem cell, Fetal liver
Homo sapiens, CellMarker 2.0

Cell Ontology: CL:0000034
Papers: Hepatic progenitor cells in human fetal liver express the oval cell marker Thy-1. American journal of physiology. Gastrointestinal and liver physiology 2006 (PMID 16769813) | Delta-like 1 contributes to cell growth by increasing the interferon-inducible protein 16 expression in hepatocellular carcinoma. Liver international : official journal of the International Association for the 2010 (PMID 20214740) | Comparative analysis of cell lineage differentiation during hepatogenesis in humans and mice at the single-cell transcriptome level. Cell research 2020 (PMID 32690901)
Tissue: Fetal liver
Condition: normal

Marker genes (4):
- DLK1 (delta like non-canonical Notch ligand 1): experiment (PMID 20214740)
- ITGA6 (integrin subunit alpha 6): reported as CD49f; experiment (PMID 32690901)
- ITGB1 (integrin subunit beta 1): reported as CD29; experiment (PMID 32690901)
- THY1 (Thy-1 cell surface antigen): experiment (PMID 16769813)
